Organism: Homo sapiens
Source: Gene Ontology annotations
Aspect: molecular function
Evidence codes: IDA direct assay

Genes annotated directly (1):
- EHMT2: enables, IDA PMID:19144645

GO term: H1-4K26 methyltransferase activity
Catalysis of the reaction: S-adenosyl-L-methionine + histone H1-4 L-lysine (position 26) = S-adenosyl-L-homocysteine + histone H1-4 N6-methyl-L-lysine (position 26).
Identifier: GO:0140189
Parent terms: is a histone H1 methyltransferase activity
